PMC12648307-JCMM-29-e70930-s001.xlsx-Table-S12-MR_SS-Unnamed_3_NR3C2
Homo sapiens, Harmonizome dataset Rummagene Transcription Factor Associations 2026

Study: PMC12648307
Set type: transcription factor
Association: gene-transcription factor associations from automated text-mining of biomedical literature
Measurement: association by text-mining

Genes (10):
CERS2, XKR6, TMEM175, RPL10A, ANXA9, PLEKHM1, CASP10, DEF6, ID1, PLCL1
